Organism: Rattus norvegicus
Source: miEAA, miRWalk GO mature

microRNAs (1):
- rno-miR-18a-5p

microRNA set: GO0006479 protein methylation
